GO term: protection from natural killer cell mediated cytotoxicity
Species: Mus musculus
Database: Gene Ontology annotations
Description: The process of protecting a cell from natural killer cell mediated cytotoxicity.
Identifier: GO:0042270
Synonyms: protection from natural killer cell mediated cell death; protection from natural killer cell mediated cell killing; protection from NK cell mediated cell death; protection from NK cell mediated cell killing; protection from NK cell mediated cytotoxicity
Parent terms: is a negative regulation of natural killer cell mediated cytotoxicity
Aspect: biological process
Evidence codes: IDA direct assay; IGI genetic interaction; ISO sequence orthology

Genes annotated directly (1):
- Clec2d (C-type lectin domain family 2, member d): acts upstream of or within, IDA PMID:12858173; IDA PMID:14990792; IGI with Klrb1b PMID:19535641

Genes annotated directly: involved in, ISO (10):
Serpinb9, Serpinb9b, Serpinb9c, Serpinb9d, Serpinb9e, Serpinb9f, Serpinb9g, Serpinb9h, Tap1, Tap2
